GO term: leptin-mediated signaling pathway
Species: Mus musculus
Database: Gene Ontology annotations
Description: The series of molecular signals initiated by leptin binding to its receptor on the surface of a cell, and ending with the regulation of a downstream cellular process, e.g. transcription. Leptin is a hormone manufactured primarily in the adipocytes of white adipose tissue, and the level of circulating leptin is directly proportional to the total amount of fat in the body.
Identifier: GO:0033210
Synonyms: leptin-mediated signalling pathway
Parent terms: is a cytokine-mediated signaling pathway; part of cellular response to leptin stimulus
Child terms with annotated genes: negative regulation of appetite by leptin-mediated signaling pathway (4)
Aspect: biological process
Evidence codes: IBA biological aspect of ancestor; IDA direct assay; IEA electronic annotation; IMP mutant phenotype; ISO sequence orthology; ISS sequence or structural similarity; NAS non-traceable author statement

Genes annotated directly (11):
- Adipor1 (adiponectin receptor 1): involved in, ISO; IEA
- Ugcg (UDP-glucose ceramide glucosyltransferase): involved in, IMP PMID:23554574
- Mkks (McKusick-Kaufman syndrome): acts upstream of or within, IMP (occurs in hypothalamus) PMID:19150989
- Bbs4 (Bardet-Biedl syndrome 4): acts upstream of or within, IMP (occurs in hypothalamus) PMID:19150989; IMP PMID:33426789
- Acbd7 (acyl-Coenzyme A binding domain containing 7): acts upstream of or within, IMP PMID:26880548
- Prmt2 (protein arginine N-methyltransferase 2): involved in, NAS PMID:20798359
- Lep (leptin): involved in, IDA PMID:16825198; ISO; IEA
- Lepr (leptin receptor): involved in, IMP PMID:12594516; ISO; IEA
- Sirt1 (sirtuin 1): involved in, IMP PMID:20620997
- Stat3 (signal transducer and activator of transcription 3): involved in, IMP PMID:12594516; IDA PMID:16825198; ISS; IBA; 1 more
- Bbs2 (Bardet-Biedl syndrome 2): acts upstream of or within, IMP (occurs in hypothalamus) PMID:19150989
